Organism: Mus musculus
Source: Mouse Genome Informatics, Mammalian Phenotype annotations of single-gene genotypes

Genes whose perturbation gives this phenotype (1):
- Inhba (inhibin beta-A): Inhba<tm2Zuk>/Inhba<tm2Zuk> PMID:10932194; Inhba<tm1Zuk>/Inhba<tm2Zuk> PMID:10932194

Phenotype: enlarged external male genitalia
increased size of the external masculine genital organs, including the penis and scrotum
Identifier: MP:0009200
Synonyms: enlarged external male genitals; increased external male genitalia size; large external male organa genitalia; large external masculine genital organs; large organa genitalia masculina externa
Parent terms: is a abnormal external male genitalia morphology
